hsa-miR-539
Homo sapiens, Harmonizome dataset TargetScan Predicted Nonconserved microRNA Targets

microRNA 539. microRNAs (miRNAs) are short (20-24 nt) non-coding RNAs that are involved in post-transcriptional regulation of gene expression in multicellular organisms by affecting both the stability and translation of mRNAs. miRNAs are transcribed by RNA polymerase II as part of capped and polyadenylated primary transcripts (pri-miRNAs) that can be either protein-coding or non-coding. The primary transcript is cleaved by the Drosha ribonuclease III enzyme to produce an approximately 70-nt stem-loop precursor miRNA (pre-miRNA), which is further cleaved by the cytoplasmic Dicer ribonuclease to generate the mature miRNA and antisense miRNA star (miRNA*) products. The mature miRNA is incorporated into a RNA-induced silencing complex (RISC), which recognizes target mRNAs through imperfect base pairing with the miRNA and most commonly results in translational inhibition or destabilization of the target mRNA. The RefSeq represents the predicted microRNA stem-loop. [provided by RefSeq, Sep 2009] (NCBI Entrez Gene Database, 664612)

Link: http://www.targetscan.org/cgi-bin/targetscan/vert_70/targetscan.cgi?mirg=hsa-miR-539
Set type: microRNA
Association: target gene-microRNA associations predicted using nonconserved miRNA seed sequences
Measurement: association by computational motif search

Genes (758):
ZNF121, WDR77, SERPINI2, OFD1, HMGN3, CSTA, CCNYL1, LATS1, CD1E, RARRES1, AP1S2, PTH2R, G2E3, MMP8, H2BW2, GPRC5B, XKR9, NQO1, PRH2, DNAJC6, PTH, RBM28, SPP1, KIAA0232, RAD50,
IBTK, PEX13, ITPR2, CCT2, MFAP5, PLIN2, POU5F2, ZNF627, ING3, ALX1, MARCHF7, COX19, UPK1B, SLC25A46, GEMIN2, SLC36A4, BTLA, FBXO3, KRTAP4-4, C9orf40, AADACL4, DCDC1, WBP4, PRRG1, TMEM131,
PPP2R5A, SPATA6, CKAP4, SMCHD1, CMAS, TP53TG3, H2BW1, PCDH15, MYLK, TP53TG3B, MBD2, ZNF146, CYP3A7, CEP44, PXDNL, NEIL3, TAB1, TAC1, GARNL3, FAM20A, CD58, COXFA4L3, HUS1, PANK3, CNTNAP4,
VPS36, CRIPT, SPATA31F1, DPPA4, SEC24A, EFEMP1, IDH1, KLHL14, FMO2, TSPAN13, ITGAM, ISM1, MAP1B, ANO3, PDIA4, PNMA1, APEX1, MRPL22, CLEC6A, SLC41A2, TMEM33, UBA5, TTC33, DCK, PMP2,
KPNA4, POPDC3, ANGPTL3, MAB21L2, ZNF567, STRBP, FASTK, CPA6, ZNF180, KIAA0825, ZSCAN12, CCDC62, ARPP21, RNF168, HOGA1, CHORDC1, R3HDM2, CCDC50, C16orf95, LOX, PTER, H3-3A, SLC30A4, ZNF677, NKX2-2,
IFIT5, ADAMTS4, KCTD11, NOXRED1, HSPE1, FCGR1A, RGR, MAN1A2, CSRP1, SHC3, U2SURP, TAS2R20, KDSR, IKBIP, NOAZFP, GPM6A, ADD3, CNOT7, RNASEH2C, LGR4, UQCC6, PFDN2, CATSPERB, LRIF1, SGO1,
OPRM1, NUDT13, ALMS1, NFIA, PCDHGA7, GABRA4, KAT2A, C18orf54, PLCL2, FEZ2, ANKRA2, XRN1, ZNF776, GIMAP1-GIMAP5, APOBEC3A, ZNF266, APOBEC3B, RESF1, CLEC4E, CYP2E1, FAM47E, PAIP2, ADGB, MME, PPP3R2,
L3MBTL4, CTDP1, SCP2, SIX4, SLITRK1, RAB2A, TEX15, N4BP2L2, MUC21, XK, CILK1, CYP3A43, RPS6KB1, GIMAP5, SNCA, TMEM233, SCML2, SPAG5, BUD13, HOXD3, MTSS2, AEBP2, RNPS1, BPIFB2, LINC02877,
FYN, DPY19L4, PARP1, NIPAL1, HDAC9, GLO1, RAB5A, S100Z, TMEM9, PCDHB10, BICD1, TMEM35A, VSIG1, GBP5, SLC43A3, PDE6H, ANKEF1, KCTD18, ZNF529, ERAP1, RP2, TFR2, SCLT1, EIF3J, SOX17,
KRTAP3-2, SLITRK4, TPK1, DLGAP2, CXCL2, EIF2S1, SPATA31D4, SPATA31D3, SAMD9, SYNC, TATDN3, AHI1, CWH43, HINT3, DHTKD1, ZBED4, MTMR9, DAB2, EPHB1, PRSS12, MS4A7, LYPLA1, CBFB, VRK1, DCHS1,
TMC2, FOXD4L4, ATR, MRPL42, DPYD, PLA2G4A, IDI2, FYRD1, HRH4, DPH2, DCLRE1B, CLVS1, TET2, ARRDC3, FOXD4L5, RNF138, AP3S1, NOTCH2NLA, RAP2B, KANSL2, QTMAN, PPP1R3G, NFYC, GNAO1, ZNF616,
KBTBD6, METTL25, CCDC39, GPR183, KRT79, ZWILCH, HMGA2, RALA, P2RY14, RPGRIP1L, LRRC7, BCL6B, NSUN7, TM2D1, CCDC47, PEG10, PALMD, SLC40A1, YTHDF1, RNLS, TNFRSF17, CCDC91, MAPK9, CCNDBP1, DENND1B,
WDR49, FAM135A, CYP3A4, EMP2, YTHDF3, ZNF117, PRP4K, ZNF662, WNT16, WDR12, WDCP, PELO, S1PR3, SERPINE2, UBXN2B, USP24, NPAT, KATNAL1, PTCH2, FOXA1, TRIM2, SH3KBP1, WHAMM, EMC1, LTA4H,
RNMT, RANBP2, HEMK2, BTBD7, BROX, CALCOCO1, TNFAIP8, ERC2, VPS33B, MLANA, PABIR3, NFKBIZ, TRUB1, SH3BP5, ANAPC13, F5, GYG2, ANO1, MOB1B, FKTN, PSMC1, ZMYND11, FNIP1, LRATD1, KRT38,
BMF, ZNF780A, PRMT6, ESF1, METTL15, TESMIN, TM9SF4, NET1, COXFA4, XPR1, TNFRSF25, LACTB2, KLF10, ATP5MG, KLRG1, TMEM174, FCGR2B, WDR36, EGFR, CRB1, NEBL, ERMP1, BORCS7, SERPINA7, MEGF11,
SCARB2, UGT2A1, DDX17, UGT2A2, FCRL5, ID4, EGF, HECTD2, PRR13, TMPRSS11BNL, HCN1, GHSR, PARK7, SPINK6, RNF183, RNF180, SLC22A15, MIA2, ASPH, MYO18B, ZNF681, CENPP, DGKB, UHRF2, AHSA1,
TRIM5, BMP3, ZNF831, KIAA1191, SP1, AMPD3, PPP1R14C, FERRY3, NRCAM, FAM111A, GULP1, HILPDA, CEBPG, SLC35F2, CD80, DDHD1, KRTAP2-2, DEFA5, RAD9A, NOX3, TSPYL4, NUDT4, PLLP, DHRS1, KRT222,
NFKB1, FCRL6, TAPT1, AGO3, CHST15, MAP3K7CL, SCUBE2, RSPO2, EXT2, ABLIM2, IDE, SNX3, ASXL3, ELP4, DNAL1, RABGEF1, AKTIP, HS6ST3, TCF7L2, SNRNP40, UBR1, MCM6, TMEM100, VWA5A, PAQR5,
ZNF440, ALDH6A1, TECRL, PAPOLA, TGM4, TOR1AIP1, VBP1, CDK5, POFUT3, NALCN, C9orf152, DNAH14, IL7, PPP5D1P, HDAC1, ERCC2, KIF13B, C5orf24, ZFP36L1, NOX4, H2BC18, ESRP1, GOSR2, GIPC2, SAP18,
ST8SIA4, RNASE9, FRZB, SERPINB8, SLC39A9, OGFOD1, TMEM144, AMBN, QSER1, PGAM5, SCML1, ZNF626, TP53RK, HOMER1, SLPI, SYNPO2, CNKSR2, TMEM182, POP4, ETFRF1, TBCEL, ZNF439, ATAT1, PUS7L, HLA-DQA1,
ATP11C, P2RY1, PPM1A, LHFPL6, BAIAP2, C3orf62, SLITRK2, YAF2, LTBP1, PHTF1, TLR3, SLC35A3, PAK1IP1, TP63, MID1, KSR1, TBC1D5, ALPI, MRNIP, LUZP2, PNRC2, SAYSD1, CAMK2N1, STAU1, NR4A3,
HAUS2, ADSS2, NEU3, CD36, LMNTD1, WNT3, ZNF714, ST8SIA1, M6PR, IL31, CD69, RNF2, PSMA1, PPAT, MCPH1, ZFHX4, CGN, RAB30, AFF2, PGM3, PTK2, EMCN, TUSC3, ERMN, FBXL4,
NUCKS1, ABCB5, SMS, DIAPH3, CSE1L, TNFRSF11A, PBX2, ZNF521, SPATA31H1, SEC61A1, CSN1S1, GRAMD1C, UBXN8, IVNS1ABP, TIFA, EXOC1, E2F3, KLK6, SLC6A20, RPP30, DAZAP2, STOX1, ASB8, RTL1, ANKRD26,
AGMO, STARD9, GPR85, TGM2, IQGAP1, SPAST, HLA-DMA, TLNRD1, ADGRD1, TRIAP1, GABRA1, ZNF460, C7, ABCC4, GINS1, LILRA6, CISD2, HNRNPL, MXRA5, FMO5, SLC7A6, CHMP7, SLC2A3, ZSCAN32, MAP3K13,
CALM1, BLTP3B, KTI12, PPP3CA, FAM217B, DUSP5, ZNF585B, C2CD4C, KIF5B, TUBE1, GRAMD2B, CLDN16, KCNAB1, NOP10, LAMA2, RERG, CTSO, TMEM244, GNG12, KMO, JCAD, MYNN, ARAP2, PNMA8A, GALNT3,
FBXO39, RTKN2, MEF2A, MAP4K3, ANKRD18A, TREM1, GALNT12, ZNF665, EHD1, CD160, CARD11, NAE1, SEC31B, IFNAR2, NDFIP1, COCH, LIX1L, KLF12, STEAP2, IFIT2, SLC25A15, CAP2, TRPC5OS, GABPA, CENPF,
TCAF1, NCBP3, ZBTB37, SYNJ1, PPP2R3A, UBE2K, INSIG2, BMP2, KL, MMADHC, MCCC2, OCSTAMP, YIPF6, RPAP2, HLA-DRB1, GABBR2, GGA2, VSTM2B, ZNF230, CSGALNACT1, MED17, TET1, ZNF566, ARSJ, ZNF106,
TRMT112, DPP4, ICA1L, OSBPL3, AMD1, CTDSPL2, FAT4, GEN1, COX11, TSEN15, TTC19, FGF23, IRF2, GFM1, EDA2R, NUSAP1, MRPL32, ENPP5, PTPRC, SLC13A3, DSCAML1, ZNF431, RGS13, RAB40B, LRPAP1,
SEPTIN6, CCN4, AGT, CREBL2, UHRF1, PHTF2, IMPA1, NOX5, SMIM17, BPGM, VSIG10L, ZNF382, RMP64, BIRC3, TMEM168, LCOR, SLC7A13, ELOVL6, COQ5, EPS15L1, BACH1, ARID1B, SYNE2, PDK2, STAM,
PAXBP1, DTX4, RANBP3L, VPS13A, ATOSA, CRCP, PRTFDC1, ARL15, ANKDD1A, TXNRD3, PKHD1, GEMIN8, ZNF317, KCNH7, DCAF4L1, NCAM1, SI, PRCP, SLA, SLC16A1, PKD2, ZNF569, METTL14, GDAP2, DAZ3,
DAZ2, ORMDL1, IST1, DAZ1, PRR3, DAZ4, UBE2D3, ATP6V0C
